Foot-and-mouth disease virus O/swine/1997: curated Gene Ontology annotations
Source: UniProt-GOA
Evidence codes: EXP inferred from experiment; ISS sequence or structural similarity

host cell cytoplasm (cellular component, GO:0030430)
- Q6PMV1 (Genome polyprotein): located in, ISS

host cell endoplasmic reticulum membrane (cellular component, GO:0044167)
- Q6PMV1: located in, EXP PMID:11504550; located in, ISS

host cell nucleus (cellular component, GO:0042025)
- Q6PMV1: located in, ISS

ribonucleoside triphosphate phosphatase activity (molecular function, GO:0017111)
- Q6PMV1: enables, ISS
